Organism: Homo sapiens
Source: ChEA3 tissue library, ovary
Content: genes co-expressed with the factor in samples of this tissue

Co-expressed genes (300):
TRAV13-2 GPR149 OR2L1P OR5P3 AC026348.1 ALDH7A1P1 FSD1L NDST4 FBXL13 TTC6 ANKRD26P1 GRK7 RP11-483E23.2 CCDC144CP VWA3B SREK1 PPP4R1L CLCA4 ELL2P1 SESN1 ATP11C ZNF804B RP11-1281K21.1 CRYZP1 OR52L2P
TRIM51FP OR5A1 BLTP1 FRYL DCC FRG1BP LRRC37A6P RP13-644M16.1 ATG2B KRTAP21-4P WHAMMP2 KLRF1 RP1-224A6.8 VWA8 MCOLN2 DEUP1 DBF4P1 RPL31P60 BMS1P4 RP11-106E7.1 RPEP3 MYCBP2 DOP1A STARP1 SYNDIG1L
HLA-J MTCO3P31 AK2P2 RP11-986E7.2 LIPT1P1 CEACAMP6 RP1-168P16.3 RP11-249L12.1 CCDC42 HERC1 TREML3P LRRC34P1 ARFGEF1 RP11-671E7.1 RP11-409K15.1 AKAP11 RP11-420K14.6 MESTP3 RALGAPA1 VPS26BP1 LIPE HELZ RP11-184I16.3 LRRTM3 PIKFYVE
KCTD16 XKRX ASB14 LEKR1 ZNF732 PRSS41 IMMTP1 HNRNPCP1 TEC SLC22A25 AC006195.2 C3orf85 WASHC2C ZSCAN5C TAF1 ZFP69B PTP4A2 EIF4BP3 GSTM3P2 KCNH8 RPL23AP74 TXLNB BMS1P9 EIF4BP6 PCF11
IMP3P2 UPF3AP2 CENPC CCDC28A ATP6AP1L F8 CISH TET2 PTTG3P BRI3BPP1 SMG1P3 JHY VDAC1P1 DCDC1 CTA-963H5.5 CNOT6L VPS13C RP11-622C24.1 LYST WASHC2A RPL7P52 MIER3 RP13-565O16.2 SMG1 INTS4P1
RP11-62C3.8 ARL15 NKAIN3 ATP8B4 KAT2B ACKR2 AC007256.5 C2CD5 CRYBG3 ATP13A4 AKAP3 SMG1P1 PARG GAPDHP15 ARID4A OR51B5 HTR1E LRP1B DMXL1 TRIM51 ZNF658B AC005033.6 RP11-8H2.1 RP11-440J4.2 STPG2
ELP1 MRPS10P1 GLUD1P3 RP11-311D14.1 ABCA5 INTS6L OR52N3P DHRS4L1 ANKRD36 TRGV2 ANKRD18CP RPS27P25 RP11-578F21.4 OR52W1 WDFY3 CADPS RBFOX1 TPP2 TRIM23 RP11-632K20.7 CNTN6 IMPG1 RPL7P49 NBEA BRD10
RP11-155G15.3 SMG1P2 ZNF658 RGPD6 H3C9P PDZPH1P CNTNAP5 MEPE ZC3H10 ZNF962P SLC36A3 KLRB1 VPS13A RP11-632K20.2 LRGUK BNIP3P39 BMS1P11 ANKRD20A3P ABCA6 ZNF717 ITGB1BP2 RP11-213G2.3 RP11-585F1.6 OR13F1 CD101
LIPJ SETX CLASP2 RP11-439M15.1 AL356053.1 STXBP5L RP11-402J7.2 DSG4 KIF27 RP11-166N6.1 PIWIL4 GUCY1B2 BMS1P3 OR2L13 NCAN NBPF19 AXDND1 CNTRL LRRC53 RP11-652G5.2 DNAH6 AC018638.1 FAM153B OR56B4 PPM1E
OR2L3 CEP120 TRIM51JP SPAG11A POLI CH17-260O16.1 STRCP1 NPIPB9 LCORL KIR2DL2 OR7E37P NUTM2HP GJA10 OR7E145P LIPM OR13H1 RP11-360D2.1 TECTA RP11-119D9.4 DZIP3 BTG4 OR2T7 KIR2DP1 ATAD2B AC004980.8
OR6Y1 SMG1P5 NXPE1 FRG2EP ZNG1E CLEC12A CES5A OR2L5 CDH12P2 HFM1 SMG1P6 PDS5B OR1S2 ACCSL LRRC37A17P NF1P7 ZNF840P KIR3DL2 TRIM49B CH17-262O2.2 ROPN1 CTD-2132H18.5 CR1L CFAP141 ZNF285CP
OR6N2 CIMIP6 ANKAR DEFB108E RP11-974F13.1 PGLYRP3 OR2L2 GPX5 LIPN OR1L8 OR4N3P OR11H2 OR10D4P C1orf105 TRIM43B OR14I1 ZNF705CP AC112229.1 SOS2 OR4K15 WEE2 ZNF705EP PSG8 AC108938.3 PRAMEF22

Transcription factor: ZNF75D (zinc finger protein 75D)
